Organism: Homo sapiens
Source: miEAA, miRPathDB GO Biological process mature

microRNAs (4):
hsa-miR-4268 hsa-miR-4448 hsa-miR-5192 hsa-miR-6772-3p

microRNA set: positive regulation of Wnt-mediated midbrain dopaminergic neuron differentiation
